Eulemur coronatus: curated Gene Ontology annotations
Source: UniProt-GOA
Evidence codes: ISS sequence or structural similarity

mitochondrial inner membrane (cellular component, GO:0005743)
- MT-CYB (Cytochrome b): located in, ISS
- MT-ND4L (NADH-ubiquinone oxidoreductase chain 4L): located in, ISS

respiratory chain complex I (cellular component, GO:0045271)
- MT-ND4L: part of, ISS

NADH dehydrogenase (ubiquinone) activity (molecular function, GO:0008137)
- MT-ND4L: enables, ISS
